# HOXC6 (homeobox C6)

Organism: Homo sapiens
Source: ChEA3 tissue library, lymphatic
Content: genes co-expressed with the factor in samples of this tissue

Co-expressed genes (300):
HOXC9, HOXC5, BTC, HOXC8, TCEAL7, RP11-834C11.12, DNALI1, TPM2, HMGCLL1, BCL2L2, HOXC10, TRPC4, KANK2, S100A13, CRTAP, CKB, HSPB2, GSC, DSTN, SH3BGR, CSRP1, HSPB2-C11orf52, MEIS3P1, OSR2, IGFBP6,
KCNS3, EN1, COPZ2, SLC25A4, GLT8D2, CAP2, CPE, MXRA8, CASQ2, TCEAL1, TENT5B, FBLN2, PRRX2, LNP1, MFAP4, PLCB4, ACTA2, PDLIM3, SELENOM, PYGB, NTSR2, BAG2, FXYD1, TMOD1, TCEAL3,
RASL12, PHYHIP, NMNAT2, LHFPL6, PPP2CB, DMRT3, BCHE, SOD3, MEIS3P2, PLN, RAB23, PLAAT1, CTSK, CCN5, MLF1, RAB9B, MRAS, EFEMP2, SMOC2, GSTM3, PDLIM7, NXPH3, HSPB3, SFRP1, CNN1,
ANKRD29, HAPLN2, PLA2G5, EDIL3, SBSPON, TMEM47, DES, MARVELD1, DBNDD2, ATP1A2, TPBG, DAB1, TCEAL4, TEAD3, MAOB, SNAP25, SGCB, TRAM1L1, CRYAB, RIPPLY2, FMOD, OLFML3, TMEM35A, GINM1, NEXN,
RAB34, CFD, NFIX, MMP28, ADH5, CETN2, SMIM10, ECM2, ANGPTL1, DNAJB5, PDZRN4, ACKR3, TPM1, DCAF12L2, SGCA, HOXC12, HRCT1, PLEKHA4, C1GALT1C1L, ZCCHC24, SOX15, PNCK, PLAC9, MYLK, RP11-481H12.1,
ECM1, RP11-136C24.3, APCDD1, OSBPL1A, EID1, SCOC, RRAD, RSPO3, NRN1, TPPP3, TMEM14C, CAVIN3, SGCE, F3, LAPTM4A, TPD52L1, PDGFRL, PRKAA2, HNMT, SMARCD3, GSTM5, PLA2G4A, RERG, DOK5, TAGLN,
MGST3, PPP1R14A, PRELP, HOXC13, PDLIM4, CDK15, C1QTNF2, NDUFS4, TMEM59L, KCNS2, SPEG, SORBS1, FZD7, CCDC3, NPTN, PDZRN3, DTNA, BDH2, LGALSL, MFAP5, CFL2, PDGFC, NDN, OGN, HIGD1AP11,
LGALS3, FHL2, LMOD1, KLF4, DDR2, IRAG1, ACTG2, CLEC3B, SELENOW, PDE1A, AKAP1, MYOC, CYBRD1, TUBAL3, MYL9, SMIM30, C1orf54, PODN, TTLL7, MANBAL, IL33, SCARA5, RBPMS, ARL2, ZIC4,
RPE65, SBDS, RXRG, RP11-309L24.6, CALD1, HSPB8, MSRB3, PCDHB7, SLC66A1LP, EMC2, HTR7, AC004754.3, DPYSL3, ATRAID, KITLG, HEY2, PRR16, AC013461.1, FILIP1L, FAM229B, PI16, FABP3, NENF, JPH2, COXFA4,
NGRN, XG, SLC26A10P, B4GAT1, HSPB7, ALDH1B1, MYOCD, PGRMC1, PFN2, PCDHB4, LDAF1, ATP5ME, KCNMB1, AGTR1, GUCY1A1, RAB13, RRAS, BOC, CAB39L, MGP, RPL9P31, PTGIS, GPC3, CXCL2, PWWP3B,
RAMP3, RAMP2, BEX3, CCDC89, MUSTN1, NPAS4, PLA1A, ADAM33, CKMT2, NBL1, KIF13A, ITGA7, ENTREP1, ARL1, KARS1P2, RP11-399E6.2, FAM180B, GSTA4, PLCXD3, NTN1, SLMAP, CXCL14, SNAI2, TNXB, TIMP2,
SELP, CPXM2, ITIH5, ALDH3A2, CSDC2, RNF180, SCARA3, BOD1, MORF4L2, AQP1, SCRG1, ESD, NCS1, OMD, NDUFS5, P2RX6P, PROS1, PCYOX1, SLC45A2, AOC3, SDC2, GASK1A, MRPL33, ANGPTL5, COL6A2
